Term: tongue
Species: Mus musculus
Database: TISSUES (Jensen lab), knowledge channel; confidence from 1 to 5
Description: A fleshy movable process of the floor of the mouths of most vertebrates that bears sensory end organs and small glands and functions especially in taking and swallowing food and in humans as a speech organ.
Identifier: BTO:0001385
Parent terms: is a sense organ; part of mouth
Aspect: BrendaTissueOBO

Genes annotated directly: confidence 4, UniProtKB-RC (38):
- Acot9 (acyl-CoA thioesterase 9)
- Atad1 (ATPase family, AAA domain containing 1)
- Atp5mg (ATP synthase membrane subunit g)
- Cdadc1 (cytidine and dCMP deaminase domain containing 1)
- Clk3 (CDC-like kinase 3)
- Cyb561a3 (cytochrome b561 family, member A3)
- Dctn5 (dynactin 5)
- Dram2 (DNA-damage regulated autophagy modulator 2)
- Ergic2 (ERGIC and golgi 2)
- Gpcpd1 (glycerophosphocholine phosphodiesterase 1)
- Idh3a (isocitrate dehydrogenase 3 (NAD+) alpha)
- Immp1l (IMP1 inner mitochondrial membrane peptidase-like (S. cerevisiae))
- Irak1bp1 (interleukin-1 receptor-associated kinase 1 binding protein 1)
- Jpt1 (Jupiter microtubule associated homolog 1)
- Leprot (leptin receptor overlapping transcript)
- Ltap1 (lipid transport auxiliary protein 1)
- Mrpl35 (mitochondrial ribosomal protein L35)
- Mtch2 (mitochondrial carrier 2)
- Myof (myoferlin)
- Ndufab1 (NADH:ubiquinone oxidoreductase subunit AB1)
- Nenf (neuron derived neurotrophic factor)
- Npc2 (NPC intracellular cholesterol transporter 2)
- Oser1 (oxidative stress responsive serine rich 1)
- Paip2 (polyadenylate-binding protein-interacting protein 2)
- Ran (RAN, member RAS oncogene family)
- Rps5 (ribosomal protein S5)
- Shisa5 (shisa family member 5)
- Slc25a22 (solute carrier family 25 (mitochondrial carrier, glutamate), member 22)
- Slc66a2 (solute carrier family 66 member 2)
- Spg21 (SPG21, maspardin)
- Spidr (scaffolding protein involved in DNA repair)
- Stimate (STIM activating enhancer)
- Taco1 (translational activator of mitochondrially encoded cytochrome c oxidase I)
- Tmem123 (transmembrane protein 123)
- Tmem134 (transmembrane protein 134)
- Tomm22 (translocase of outer mitochondrial membrane 22)
- Tor3a (torsin family 3, member A)
- Ubap1 (ubiquitin-associated protein 1)
